Organism: Macaca mulatta
Source: Gene Ontology annotations
Aspect: molecular function
Evidence codes: IBA biological aspect of ancestor; IEA electronic annotation

Genes annotated directly (1):
- TACR2: enables, IBA; IEA

GO term: substance K receptor activity
Combining with substance K, the peptide His-Lys-Thr-Asp-Ser-Phe-Val-Gly-Leu-Met, to initiate a change in cell activity.
Identifier: GO:0016497
Synonyms: neurokinin A receptor activity; neuromedin L receptor activity
Parent terms: is a tachykinin receptor activity
